microRNA set: regulation of G protein-coupled receptor signaling pathway (GO:0008277)
Species: Mus musculus
Database: miEAA, GO Annotations indirect mature

microRNAs (75):
- mmu-miR-185-5p
- mmu-miR-10a-5p
- mmu-miR-877-5p
- mmu-miR-181d-5p
- mmu-miR-883a-5p
- mmu-miR-26a-5p
- mmu-miR-1193-3p
- mmu-miR-297a-5p
- mmu-miR-677-5p
- mmu-miR-139-5p
- mmu-miR-181b-5p
- mmu-let-7b-5p
- mmu-miR-706
- mmu-miR-3087-3p
- mmu-miR-292a-5p
- mmu-miR-363-5p
- mmu-miR-5125
- mmu-miR-493-3p
- mmu-miR-342-3p
- mmu-miR-362-3p
- mmu-miR-10b-5p
- mmu-miR-124-3p
- mmu-miR-301b-3p
- mmu-miR-181a-5p
- mmu-miR-148a-3p
- mmu-miR-1912-3p
- mmu-miR-15a-5p
- mmu-miR-5135
- mmu-miR-181c-5p
- mmu-miR-3089-5p
- mmu-miR-3082-5p
- mmu-miR-466i-5p
- mmu-miR-223-3p
- mmu-miR-1894-5p
- mmu-miR-1264-3p
- mmu-miR-7b-5p
- mmu-miR-466q
- mmu-miR-19b-3p
- mmu-miR-149-5p
- mmu-miR-9-5p
- mmu-miR-703
- mmu-miR-362-5p
- mmu-miR-1195
- mmu-miR-290a-5p
- mmu-miR-466d-5p
- mmu-miR-466l-3p
- mmu-miR-574-5p
- mmu-miR-1960
- mmu-miR-30e-5p
- mmu-miR-377-3p
- mmu-miR-323-3p
- mmu-miR-3074-2-3p
- mmu-miR-152-3p
- mmu-miR-339-5p
- mmu-miR-298-5p
- mmu-miR-148b-3p
- mmu-miR-1199-5p
- mmu-miR-466k
- mmu-miR-199a-5p
- mmu-miR-3094-5p
- mmu-miR-24-3p
- mmu-miR-876-5p
- mmu-miR-5107-5p
- mmu-miR-329-3p
- mmu-miR-466g
- mmu-miR-665-3p
- mmu-miR-3473a
- mmu-miR-466l-5p
- mmu-miR-882
- mmu-miR-3110-5p
- mmu-miR-3071-5p
- mmu-miR-804
- mmu-miR-376c-3p
- mmu-miR-760-3p
- mmu-miR-709
